# positive regulation of cell development

Organism: Homo sapiens
Source: Harmonizome dataset GO Biological Process Annotations 2015
Set type: biological process

Any process that increases the rate, frequency or extent of the progression of the cell over time, from its formation to the mature structure. Cell development does not include the steps involved in committing a cell to a specific fate. (Gene Ontology, GO_0010720)

Genes (380):
NEFL, VEGFC, PAX8, FZD3, GPRC5B, KIDINS220, HDAC2, NEUROG1, ADCYAP1, CXCL12, SEMA3A, RREB1, TLR2, C1QBP, FN1, NGF, SERPINB3, GPR68, GDF6, PLXNB2, ABL2, TRIM32, PRKCH, RELN, RNF112,
VLDLR, HIF1A, CDC50A, TENM3, COL1A1, DICER1, ITGA3, RAPGEF2, SHH, IFNG, ZNF703, NRCAM, RAC1, SS18L1, ETV5, BMPR2, LIMS1, NKX2-5, PLK5, GCNT2, DRD2, RELA, PALM, KCTD11, GLI2,
AVIL, TIAM1, MAGI2, TEAD3, ADRA2C, STK25, PSEN1, KATNB1, NSMF, MAN2A1, CDC42, TWIST1, BMP10, TWF2, BEND6, BMP6, MOB2, LYN, ATP8A2, NLGN1, S1PR2, XRCC5, CRP, NEUROD2, DCC,
ADRB1, ANKRD1, IRX3, KIT, NEUROD1, SRF, LIMK1, DSCAM, TLE6, ILK, TIMP2, SMAD2, SPAG9, WWTR1, TGFB1, SEMA7A, PRPF19, BAMBI, SPHK1, PLXNB1, CAPRIN1, VWC2L, OTP, RET, OLFM4,
FGG, VEGFA, NKX6-2, SMAD1, BMP2, FGB, XRCC4, PDE3A, APOA1, FIG4, PAFAH1B1, TNFSF11, OLIG2, CDON, SMO, RND2, DISC1, ATP6AP1, RHOA, MEF2C, MYOG, ARPC2, CRX, ECT2, AMIGO1,
SEMA5A, GLI3, DAB1, DVL1, CDH4, ARSB, SHANK3, GSK3B, GOLGA4, CTNNB1, TRIOBP, ACSL6, ASPM, ASCL1, XRCC6, SOX11, XRCC2, EPHA3, MMD, RAB11A, BMP7, SOX8, LRP8, OLFM1, SEMA4D,
TGFB3, CNTN1, TRIM67, ROBO2, RAP1A, HOXD11, SMARCD3, CARMIL1, MYOC, PAX2, NKX6-1, RGS14, CNR1, NEUROG2, ADIPOQ, TCF4, RGS6, BRAF, SCARF1, STAR, B4GALT1, LIG4, FGA, BRINP2, CAMK1,
UBE2V2, TNFRSF12A, ITPKA, DIXDC1, FEZF2, EPO, FGFR1, GDF5, SPEN, FLNA, BAD, HOXD3, SHANK1, ADRA2B, OBSL1, SNAI1, RAPGEF1, FEZF1, FOXA2, STMN2, PACSIN1, SNW1, RARA, FEZ1, LEF1,
CDKL3, SEZ6, DPYSL3, MYF6, YAP1, CUL7, ATOH1, EDN1, FES, ENC1, PRKCI, AKAP6, MMD2, DAB2IP, MYLK3, NOTCH1, NGFR, DNMT3B, NEGR1, APOE, VDR, CUX1, VWC2, CAPRIN2, MACF1,
DUOXA1, FBXW8, NTRK3, SLIT2, GDPD5, PTK7, DCT, WNT5A, CPEB3, ZEB1, CAMK2B, LTK, RARB, MAPK9, IL5, BAX, PHOX2B, EPHB2, MARK2, TGFB2, TCF12, NAP1L2, ACTR3, ZNF488, ROBO1,
TSPO, GDNF, SOX10, LIF, PAX6, PPARG, PLAG1, NTF3, CALR, NDNF, SMAD3, HAP1, BRINP3, DMTN, RGCC, EZH2, SALL1, HES1, TP73, CBFA2T2, CDKL5, SERPINF1, CIB1, GSX2, NEURL1,
SHOX2, SCN1B, TCF3, STK11, SIRT2, BCL2, COBL, SOX2, HEYL, RFX3, ARHGDIA, CRB2, BDNF, NDRG4, ZNF335, PTPRD, PDE5A, SETX, BMP5, MYF5, NRP1, BMP4, NPTN, SRGAP2C, OPRM1,
TGFB1I1, METRN, GFAP, CYB5D2, EPHA4, EPB41L5, IL6ST, BCL9L, PREX1, LPAR1, GPER1, MAPT, GLIPR2, PAK3, MYOD1, MEGF8, ITGB1, AXIN2, CAMK1D, AURKA, CXCR4, ASPA, TENM4, RAC3, FKBP1B,
PRKD1, SERPINE2, HMG20B, MAP1B, LPAR3, IL2, TRPV2, NUMBL, NTN1, NTRK1, S100A10, NUMB, MAPK8IP3, CLCF1, ISLR2, NET1, ID2, BRINP1, IL6, BCL6, WNT3, ELL3, HGF, PTK6, ATF1,
NKX2-2, PTK2B, TGIF1, SMAD4, ARHGAP35, FYN, NTRK2, HOXA11, DAB2, IL1RAPL1, PROX1, NEUROG3, DMRTA2, ANAPC2, GDF7, GPRASP3, WNT3A, IST1, LIN28A, SNX3, BIN1, ARHGEF7, NDEL1, MYADM, LTA,
FOXA1, NCOA1, GRM5, SKIL, CUX2

Link: http://amigo.geneontology.org/amigo/term/GO:0010720
